ZNF646 human tf ARCHS4 coexpression
Homo sapiens, Enrichr library ARCHS4 TFs Coexp

Set type: genes whose expression correlates most with the named gene across public RNA-seq samples
Resource: http://amp.pharm.mssm.edu/archs4

Genes (299):
SLC35G6, CLCN7, SETD1B, CSF2RB, DIDO1, ZMYND15, INTS1, SH3BP5L, KHNYN, OGFR, SRCAP, TMEM63B, TRAPPC10, KDM6B, PRM2, GARIN1B, SPATA31F1, AKNA, PELP1, C10orf62, ACTRT2, C11orf42, GGA3, STK11, GLT1D1,
NBEAL2, TBC1D3G, RP11-244K5.6, ACTL7B, SF1, PPP1R9B, KDM5C, NPIPB4, SH3BP1, SORBS3, SEC16A, RP11-974F13.5, TYK2, GTF2IP20, GNB2, LELP1, GARIN5B, WDR81, ATXN2L, TLE3, MED25, CBY2, REXO1, SYMPK, DCAF15,
MAP3K3, C3orf22, HNRNPUL1, GOLGA6L6, ADAM8, CALR3, CLASRP, WASH5P, RP11-104H15.12, TESK1, DHX34, PRMT2IP, TNP1, MED15, RP11-274B21.4, GRK6, SPATA31D4, RP11-798K23.3, SCAF1, FCN1, TRIM11, GOLGA6L3P, PACS1, GOLGA6D, DNAJB8,
PNPLA6, RP11-402G3.5, TRIM25, ZNF513, PHF1, EVX2, SPEM2, KLF13, RNF44, TSSK2, DOT1L, CFAP144P1, DRICH1, AC005077.14, SOX30, TMEM191A, PRR30, PKN1, RP11-1023L17.2, ARHGEF2, HNRNPL, DHX38, STK40, CCDC185, RP11-483E23.2,
SF3A1, SETD1A, TRIM17, ATXN7L3, GAK, RP11-91K8.4, XAB2, KMT2B, NUP210, RNPEPL1, BLTP2, ACIN1, CTDP1, MRTFA, CTDSP1, ZDHHC19, TSKS, TRAPPC14, TMEM259, TNRC18, STRN4, CCDC188, PRM1, BPIFA3, RP11-727F15.14,
SRRM2, GOLGA6L7, TSSK6, MAP3K11, PPM1M, GOLGA6L22, RP11-457D20.2, RAVER1, DUSP21, TTC7A, FAM157A, TGFB1, SLFNL1, TBC1D28, RP11-486O13.5, ACKR5, TBC1D29P, H1-9P, FNDC8, ODF1, VASP, CCDC9, TEX44, RP11-613H2.1, CSNK1G2,
SLC6A10P, PHOSPHO1, RP11-404K5.2, PPP1R12C, RP11-114H24.2, CTB-134H23.2, PBX2, TAOK2, CSK, PPP6R1, ZNF865, RNF151, MYH9, ARHGAP30, SMCR8, POU2AF1, RAB35, TLN1, CLPB, MS4A14, MAFG, RP11-206L10.2, TBATA, SUPT6H, RP11-100G15.12,
TMEM191B, DNM2, ZNF592, HOMER2P1, ZSWIM9, SPPL2C, GOLGA6L2, SEPTIN9, PITPNM1, UPF1, OR2H1, RP11-24M17.5, DENND4B, KDM2A, EIF4G1, BRPF3, ARHGAP27, ZMIZ2, AP2A1, XPO6, TRIM42, FMNL1, PRRC2A, RERE, EHBP1L1,
FBXW5, SPACA4, PHF2, SBF1, LENG8, MYO9B, NOP9, LRCH4, ST6GALNAC2, CIC, PPP1R2C, PCNX3, SPATA31F2P, RPTOR, EFHD2, ELOA2, SBNO2, NADK, GOLGA6L17P, ZDHHC18, BRD2, U51561.1, NEURL4, FZR1, SLC9A1,
ADAP1, STPG3, GRK2, GMIP, SPATC1, GNAI2, H1-7, SPATA31A1, USP19, SUN2, ANAPC2, ZBTB7B, LMNTD2, PRR12, GOLGA6L10, RAPGEF1, TTLL8, SPATA3, POLG, GARIN6, RNF40, ARHGAP45, STAT6, PPP1R18, CARM1,
SPATA31E1, NDOR1, MAML1, MOGS, HLA-F, WDTC1, ZNF316, GOLGA6L5P, UBQLN3, RPS6KA1, SPATA31C2, KIF2B, TXNDC2, AC130709.1, NUMA1, AXIN1, RNF148, RP11-98J23.1, RP11-848G14.5, CAMTA2, RARA, TNP2, SRRM5, HCFC1, C20orf141,
GOLGA6C, FAM187B, HOMER2P2, AP5B1, SPATA31D5P, RP11-823P9.3, PRM3, RP11-1379J22.7, RP11-578F21.4, RP11-274B21.2, RP11-384K6.6, RP11-566K19.5, GTF2IP12, GARIN3, PCSK4, INPPL1, GARIN4, ARAP1, U2AF2, ACTL7A, KMT2D, SPATA31C1, LDB1, SPEM1
